Organism: Homo sapiens
Source: Harmonizome dataset GO Biological Process Annotations 2015 (part 1 of 2)
Set type: biological process

Genes (4206):
A1CF, AAAS, AADAT, AANAT, AARS1, AARS2, ABCB6, ABCC1, ABCD4, ABCE1, ABCG2, ABL1, ABLIM2, ABLIM3, ABRA, ABRAXAS1, ABT1, ACACA, ACACB, ACAD8, ACD, ACHE, ACIN1, ACLY, ACMSD,
ACOT7, ACP3, ACP5, ACTL6A, ACTL6B, ACTR5, ACTR8, ADA, ADA2, ADAD1, ADAD2, ADAR, ADARB1, ADARB2, ADAT1, ADAT2, ADAT3, ADCY1, ADCY10, ADCY2, ADCY3, ADCY4, ADCY5, ADCY6, ADCY7,
ADCY8, ADCY9, ADCYAP1, ADIRF, ADK, ADM, ADNP, ADNP2, ADORA2A, ADRA1D, ADRA2A, ADRM1, ADSL, ADSS1, ADSS2, AEBP1, AEBP2, AEN, AFF2, AFF3, AFF4, AFMID, AGGF1, AGO1, AGO2,
AGO3, AGO4, AGXT2, AHCY, AHCYL1, AHCYL2, AHR, AHRR, AICDA, AIFM1, AIMP1, AIMP2, AIRE, AJUBA, AK1, AK2, AK3, AK5, AK6, AK7, AK8, AK9, AKAP17A, AKAP8, AKIRIN2,
AKNA, ALAD, ALAS1, ALAS2, ALDH18A1, ALDH1L1, ALDH1L2, ALDH4A1, ALDH6A1, ALDOA, ALDOB, ALKBH1, ALKBH2, ALKBH3, ALKBH4, ALKBH5, ALKBH8, ALLC, ALOX12, ALX1, ALX3, ALX4, ALYREF, AMBP, AMD1,
AMDHD1, AMN, AMPD1, AMPD2, AMPD3, ANG, ANK1, ANP32A, ANXA1, AOX1, AP5S1, AP5Z1, APBB1, APEX1, APEX2, APIP, APLF, APLP1, APOBEC1, APOBEC2, APOBEC3C, APOBEC3F, APOBEC3G, APOBEC3H, APOBEC4,
APP, APRT, APTX, AQP1, AQR, AR, ARGFX, ARGLU1, ARHGAP22, ARHGAP35, ARID1A, ARID1B, ARID2, ARID3A, ARID3B, ARID3C, ARID4A, ARID4B, ARID5A, ARID5B, ARL6IP4, ARNT, ARNT2, ARRB1, ARRB2,
ARX, ASCC1, ASCC2, ASCC3, ASCL1, ASCL2, ASCL3, ASCL4, ASF1A, ASF1B, ASH1L, ASH2L, ASIP, ASMT, ASPDH, ASTE1, ASXL1, ASXL2, ASXL3, ASZ1, ATAD2, ATF1, ATF2, ATF3, ATF4,
ATF5, ATF6, ATF6B, ATF7, ATF7IP, ATF7IP2, ATG16L1, ATG16L2, ATG5, ATG7, ATIC, ATM, ATMIN, ATN1, ATOH1, ATOH7, ATOH8, ATP1B4, ATP23, ATP2B2, ATP5F1A, ATP5F1B, ATP5F1C, ATP5F1D, ATP5F1E,
ATP5IF1, ATP5MC1, ATP5MC2, ATP5MC3, ATP5ME, ATP5MF, ATP5MG, ATP5MGL, ATP5PB, ATP5PD, ATP5PF, ATP5PO, ATP6V0A1, ATP6V0A2, ATP6V0A4, ATP6V1A, ATP6V1B1, ATP6V1B2, ATP7A, ATR, ATRIP, ATRX, ATXN1, ATXN1L, ATXN2,
ATXN3, ATXN3L, ATXN7, ATXN7L3, AXIN1, AXIN2, AZGP1, B4GALNT2, BABAM1, BABAM2, BACH1, BACH2, BAD, BAHD1, BANF1, BANP, BARD1, BARHL1, BARHL2, BARX1, BARX2, BATF, BATF2, BATF3, BAZ1A,
BAZ1B, BAZ2A, BAZ2B, BBX, BCAS2, BCAS3, BCCIP, BCDIN3D, BCHE, BCL11A, BCL11B, BCL3, BCL6, BCL9L, BCLAF1, BCOR, BCORL1, BDH2, BDP1, BHLHA15, BHLHA9, BHLHE22, BHLHE23, BHLHE40, BHLHE41,
BHMT, BHMT2, BICD1, BIRC2, BIRC5, BLM, BLVRA, BLVRB, BMAL1, BMAL2, BMPR1A, BMPR2, BNC1, BNC2, BOP1, BPNT1, BPTF, BRCA1, BRCA2, BRCC3, BRD2, BRD3, BRD4, BRD7, BRD8,
BRD9, BRDT, BRF1, BRF2, BRIP1, BRMS1, BRMS1L, BRPF1, BRWD1, BSX, BTBD9, BTD, BTF3, BTG2, BTK, BUD13, BUD23, BUD31, BYSL, BZW1, C1D, C1QBP, C5AR1, CACNB4, CACTIN,
CAD, CALCOCO1, CALCRL, CAMTA1, CAMTA2, CAND2, CARD11, CARF, CARM1, CARMIL1, CARS1, CARS2, CASC3, CASK, CASP3, CASP8AP2, CASZ1, CAT, CAVIN1, CAVIN4, CBFA2T3, CBFB, CBLIF, CBX2, CBX3,
CBX4, CBX6, CBX7, CBX8, CC2D1A, CC2D1B, CCAR1, CCAR2, CCDC59, CCDC85B, CCDC88A, CCN2, CCNB1IP1, CCNC, CCND1, CCNE1, CCNE2, CCNH, CCNK, CCNL1, CCNL2, CCNO, CCNT1, CCNT2, CD2BP2,
CD320, CD40LG, CDA, CDC14B, CDC25A, CDC25C, CDC34, CDC40, CDC45, CDC5L, CDC6, CDC7, CDC73, CDCA5, CDCA7, CDCA7L, CDK1, CDK12, CDK13, CDK2, CDK2AP1, CDK5RAP1, CDK7, CDK8, CDK9,
CDKAL1, CDKN1C, CDKN2B, CDKN2D, CDT1, CDX2, CDX4, CDYL, CEBPA, CEBPB, CEBPD, CEBPE, CEBPG, CEBPZ, CECR2, CELF1, CELF2, CELF3, CELF4, CELF5, CELF6, CENPF, CENPU, CEP164, CETN2,
CGAS, CGGBP1, CHAF1A, CHAF1B, CHCHD10, CHCHD3, CHD1, CHD1L, CHD2, CHD3, CHD4, CHD5, CHD6, CHD7, CHD8, CHD9, CHEK1, CHEK2, CHERP, CHMP1A, CHRAC1, CHRNA4, CHTF18, CHTOP, CHURC1,
CIART, CIB1, CIC, CIDEA, CIDEC, CIITA, CINP, CIPC, CIRSR, CITED1, CITED2, CITED4, CLASRP, CLNS1A, CLOCK, CLP1, CLSPN, CMPK1, CMPK2, CMTR1, CMTR2, CNBP, CNOT1, CNOT10, CNOT11,
CNOT12, CNOT2, CNOT3, CNOT4, CNOT6, CNOT6L, CNOT7, CNOT8, CNOT9, CNP, COASY, COL4A2, COMMD1, COMMD10, COMMD2, COMMD3, COMMD4, COMMD5, COMMD6, COMMD7, COMMD8, COMMD9, COPRS, COPS2, COPS5,
COX10, COX15, CPEB1, CPOX, CPSF1, CPSF2, CPSF3, CPSF4, CPSF6, CPSF7, CRCP, CREB1, CREB3, CREB3L1, CREB3L2, CREB3L3, CREB3L4, CREB5, CREBBP, CREBL2, CREBRF, CREBZF, CREM, CRMP1, CRNKL1,
CROT, CRTAP, CRTC1, CRTC2, CRTC3, CRX, CRY1, CRY2, CSDC2, CSDE1, CSGALNACT1, CSNK1D, CSNK2A1, CSNK2A2, CSRNP1, CSRNP2, CSRNP3, CSTF1, CSTF2, CSTF2T, CSTF3, CTBP1, CTBP2, CTC1, CTCF,
CTCFL, CTDP1, CTIF, CTNNB1, CTNNBL1, CTNND1, CTNND2, CTNS, CTPS1, CTPS2, CTR9, CTRB2, CTU1, CTU2, CUBN, CUL4A, CUL4B, CUX1, CUX2, CWC15, CWC22, CWC27, CXXC1, CYB5R4, CYCS,
CYP11A1, CYP17A1, CYP1A1, CYP1A2, CYP2A13, CYP2A6, CYP2A7, CYP2C19, CYP2D6, CYP2E1, CYP2W1, CYP3A4, CYP4F12, CYP4F2, DACH2, DALRD3, DAO, DAPK3, DARS1, DARS2, DAXX, DBF4, DBP, DBR1, DCAF1,
DCAF13, DCAKD, DCANP1, DCK, DCLRE1A, DCLRE1B, DCLRE1C, DCP1A, DCP1B, DCP2, DCPS, DCTD, DCTPP1, DCXR, DDB1, DDB2, DDC, DDI2, DDIT3, DDN, DDX1, DDX11, DDX17, DDX20, DDX21,
DDX23, DDX24, DDX39A, DDX39B, DDX3X, DDX4, DDX41, DDX46, DDX47, DDX5, DDX51, DDX54, DDX56, DDX6, DEAF1, DEDD, DEDD2, DEK, DENND4A, DEPDC1, DERA, DFFA, DFFB, DGCR8, DGUOK,
DHFR, DHFR2, DHODH, DHX15, DHX16, DHX29, DHX30, DHX32, DHX33, DHX34, DHX35, DHX36, DHX37, DHX38, DHX40, DHX57, DHX8, DHX9, DICER1, DIDO1, DIMT1, DIRAS3, DIS3, DIS3L, DIS3L2,
DKC1, DLG1, DLG2, DLG3, DLG4, DLX5, DMAC2L, DMAP1, DMBX1, DMC1, DMRT1, DMRT2, DMRT3, DMRTA1, DMRTB1, DMRTC2, DMTF1, DNA2, DNAJA3, DNAJB11, DNAJC2, DNAJC8, DNASE1, DNASE1L1, DNASE1L2,
DNASE1L3, DNASE2, DNASE2B, DNMT1, DNMT3A, DNMT3B, DNMT3L, DNPH1, DNTT, DNTTIP1, DNTTIP2, DPAGT1, DPEP1, DPF1, DPF2, DPF3, DPM1, DPPA2, DPPA4, DPRX, DPY30, DPYD, DPYS, DPYSL2, DPYSL3,
DPYSL4, DPYSL5, DQX1, DR1, DRAP1, DRG1, DRGX, DROSHA, DSCC1, DTD1, DTD2, DTL, DTX1, DTX3L, DTYMK, DUS1L, DUS2, DUS3L, DUS4L, DUSP11, DUT, DUX1, DUX4L4, DUXA, DVL1,
DVL2, DXO, DYNLL1, E2F1, E2F2, E2F3, E2F4, E2F5, E2F6, E2F7, E2F8, E4F1, EAF1, EAF2, EARS2, EBF1, EBF2, EBF3, EBF4, ECD, EDC3, EDC4, EDF1, EDRF1, EED,
EEF1A1, EEF1D, EEF1E1, EEPD1, EFCAB6, EFTUD2, EGF, EGLN1, EGLN2, EGLN3, EGR1, EGR2, EGR3, EGR4, EHF, EHMT1, EHMT2, EID1, EID2, EID2B, EID3, EIF2AK1, EIF2AK2, EIF3E, EIF4A1,
EIF4A2, EIF4A3, EIF4B, EIF4E, EIF4G1, ELAC1, ELAC2, ELAVL4, ELF1, ELF2, ELF3, ELF4, ELF5, ELK1, ELK3, ELK4, ELL, ELL2, ELL3, ELOA, ELOA2, ELOA3BP, ELOA3DP, ELOB, ELOC,
ELOF1, ELP1, ELP2, ELP3, ELP4, ELP5, ELP6, EME1, EME2, EMG1, EMSY, ENDOD1, ENDOG, ENDOU, ENDOV, ENO1, ENPP1, ENPP2, ENPP3, ENPP4, ENTPD1, ENTPD2, ENTPD3, ENTPD4, ENTPD5,
ENTPD8, ENY2, EOMES, EP300, EPAS1, EPC1, EPC2, EPRS1, ERBB2, ERBB4, ERCC1, ERCC2, ERCC3, ERCC4, ERCC5, ERCC6, ERCC6L2, ERCC8, EREG, ERF, ERG, ERH, ERI1, ERI2, ERI3,
ERN1, ERN2, ERO1A, ERO1B, ESCO2, ESF1, ESR1, ESR2, ESRP1, ESRP2, ESRRA, ESRRB, ESRRG, ESS2, ESX1, ETF1, ETS1, ETS2, ETV1, ETV2, ETV3, ETV3L, ETV4, ETV5, ETV6,
ETV7, EWSR1, EXD1, EXD2, EXD3, EXO1, EXO5, EXOG, EXOSC1, EXOSC10, EXOSC2, EXOSC3, EXOSC4, EXOSC5, EXOSC6, EXOSC7, EXOSC8, EXOSC9, EXTL2, EYA1, EYA2, EYA3, EYA4, EZH1, EZH2,
FAAP100, FAAP20, FAAP24, FAM111A, FAM120B, FAM170A, FAN1, FANCA, FANCB, FANCC, FANCD2, FANCE, FANCF, FANCG, FANCI, FANCL, FANCM, FARS2, FARSA, FARSB, FASLG, FBH1, FBL, FBXO6, FCF1,
FDXACB1, FECH, FEN1, FERD3L, FEV, FEZF1, FEZF2, FGFR1, FHIT, FHL2, FIGLA, FIGNL1, FIP1L1, FIZ1, FKBP6, FLAD1, FLI1, FLII, FLNA, FMO1, FMO2, FOLH1, FOLR1, FOS, FOSB,
FOSL1, FOSL2, FOXA1, FOXA2, FOXA3, FOXB1, FOXB2, FOXC1, FOXC2, FOXD1, FOXD2, FOXD3, FOXD4, FOXD4L1, FOXD4L3, FOXD4L4, FOXD4L5, FOXD4L6, FOXE1, FOXE3, FOXF1, FOXF2, FOXG1, FOXH1, FOXI1,
FOXI2, FOXI3, FOXJ1, FOXJ2, FOXJ3, FOXK1, FOXK2, FOXL1, FOXL2, FOXM1, FOXN1, FOXN2, FOXN3, FOXN4, FOXO1, FOXO3, FOXO4, FOXP1, FOXP2, FOXP3, FOXP4, FOXQ1, FOXR1, FOXR2, FOXS1,
FPGS, FRG1, FRYL, FSTL3, FTCD, FTO, FTSJ1, FTSJ3, FUBP1, FUBP3, FUS, FUT8, FXN, FYRD1, FZR1, G3BP1, G6PC1, G6PD, GABPA, GABPB1, GABPB2, GADD45A, GALT, GAR1, GARS1,
GART, GATA1, GATA2, GATA3, GATA4, GATA5, GATA6, GATAD2A, GATAD2B, GATB, GATC, GBX1, GBX2, GCDH, GCFC2, GCH1, GCK, GCKR, GCM1, GCM2, GDA, GEMIN2, GEMIN4, GEMIN5, GEMIN6,
GEMIN7, GEN1, GFI1, GFI1B, GFPT1, GFPT2, GFUS, GHR, GIN1, GINS1, GINS2, GINS3, GINS4, GLI1, GLI2, GLI3, GLIS1, GLIS2, GLIS3, GLRX, GLRX2, GLYR1, GMDS, GMEB1, GMEB2,
GMNC, GMPPA, GMPPB, GMPR, GMPR2, GMPS, GNAS, GNE, GNMT, GNPNAT1, GOT2, GPATCH1, GPBP1, GPBP1L1, GPD1, GPD1L, GPER1, GPHN, GPX1, GRHL1, GRHL2, GRHL3, GRIN2A, GRSF1, GSK3A,
GSK3B, GSPT1, GSPT2, GSR, GSX1, GSX2, GTF2A1, GTF2A1L, GTF2A2, GTF2B, GTF2E1, GTF2E2, GTF2F1, GTF2F2, GTF2H1, GTF2H3, GTF2H4, GTF2H5, GTF2I, GTF2IRD1, GTF2IRD2, GTF2IRD2B, GTF3A, GTF3C1, GTF3C2,
GTF3C3, GTF3C4, GTF3C5, GTF3C6, GTPBP3, GUCA2B, GUCY1A1, GUCY1A2, GUCY1B1, GUCY2C, GUCY2D, GUCY2F, GUK1, GZF1, H1-0, H1-7, H2AB1, H2AC25, H2AX, H3-4, H6PD, HAAO, HABP4, HACE1, HAL,
HAND1, HAND2, HARBI1, HARS1, HARS2, HBP1, HCFC1, HDAC1, HDAC10, HDAC11, HDAC2, HDAC3, HDAC4, HDAC5, HDAC6, HDAC7, HDAC8, HDAC9, HDC, HDGF, HDGFL2, HEATR1, HELB, HELLS, HELQ,
HELT, HELZ2, HEMK1, HENMT1, HERC2, HES1, HES2, HES3, HES4, HES5, HES6, HES7, HESX1, HEXIM1, HEXIM2, HEY1, HEY2, HEYL, HHEX, HIBADH, HIC1, HIC2, HIF1A, HIF1AN, HIF3A,
HINFP, HINT1, HIP1, HIPK1, HIPK2, HIPK3, HIRA, HIVEP1, HIVEP2, HIVEP3, HLCS, HLF, HLTF, HLX, HMBOX1, HMBS, HMG20A, HMG20B, HMGA1, HMGA2, HMGB1, HMGB2, HMGB3, HMGCR, HMGN1,
HMGN5, HMOX1, HMOX2, HMX1, HMX2, HMX3, HNF1A, HNF1B, HNF4A, HNF4G, HNRNPA0, HNRNPA1, HNRNPA1L2, HNRNPA2B1, HNRNPA3, HNRNPC, HNRNPD, HNRNPDL, HNRNPF, HNRNPH1, HNRNPH2, HNRNPH3, HNRNPK, HNRNPL, HNRNPLL,
HNRNPM, HNRNPR, HNRNPU, HNRNPUL1, HOGA1, HOMEZ, HOPX, HORMAD1, HOXA1, HOXA10, HOXA11, HOXA13, HOXA2, HOXA3, HOXA4, HOXA5, HOXA6, HOXA7, HOXA9, HOXB1, HOXB13, HOXB2, HOXB3, HOXB4, HOXB5,
HOXB6, HOXB7, HOXB8, HOXB9, HOXC10, HOXC11, HOXC12, HOXC13, HOXC4, HOXC5, HOXC6, HOXC8, HOXC9, HOXD1, HOXD10, HOXD11, HOXD12, HOXD13, HOXD3, HOXD4, HOXD8, HOXD9, HPRT1, HPX, HR,
HSD17B10, HSF1, HSF2, HSF2BP, HSF4, HSF5, HSPA8, HSPD1, HTATSF1, HTR1A, HTR2B, HTR2C, HTT, HUS1, HUS1B, HUWE1, IARS1, IARS2, IBA57, ICE1, ICE2, ID1, ID2, ID3, ID4,
IDH1, IDH3B, IDO1, IDO2, IFI16, IFT57, IGF1, IGF2, IGFBP4, IGHMBP2, IKBKG, IKZF1, IKZF2, IKZF3, IKZF4, IKZF5, IL16, IL33, ILF2, ILF3, IMP3, IMP4, IMPDH1, IMPDH2, ING2,
ING3, ING4, ING5, INIP, INO80, INO80B, INO80C, INO80D, INO80E, INSM1, INSM2, INTS1, INTS10, INTS11, INTS12, INTS2, INTS3, INTS4, INTS5, INTS6, INTS7, INTS8, INTS9, IRAK1BP1, IREB2,
IRF1, IRF2, IRF2BP1, IRF2BP2, IRF3, IRF4, IRF5, IRF6, IRF7, IRF8, IRF9, IRX3, IRX5, ISG20, ISG20L2, ISX, ITGB1BP1, ITGB3BP, ITPA, IVNS1ABP, IWS1, JADE1, JARID2, JAZF1, JDP2,
JMJD1C, JMJD6, JMY, JUN, JUNB, JUND, KANK1, KANK2, KARS1, KASH5, KAT2A, KAT2B, KAT5, KAT6A, KAT6B, KAT7, KAT8, KCNAB2, KCNIP3, KCNQ1, KCTD1, KCTD13, KDM1A, KDM1B, KDM2A,
KDM2B, KDM3A, KDM3B, KDM4A, KDM4B, KDM4C, KDM4D, KDM4E, KDM5A, KDM5B, KDM5C, KDM7A, KDM8, KEAP1, KHDRBS1, KHDRBS2, KHDRBS3, KHSRP, KIF22, KIN, KLF1, KLF10, KLF11, KLF12, KLF13,
KLF15, KLF16, KLF17, KLF2, KLF3, KLF4, KLF5, KLF6, KLF7, KLF8, KLF9, KLHDC3, KLHL31, KMO, KMT2A, KMT2B, KMT2C, KMT2D, KMT2E, KMT5A, KMT5B, KMT5C, KPNA1, KPNA2, KPNB1,
KRABD2, KRR1, KYAT1, KYAT3, KYNU, L3MBTL1, L3MBTL2, L3MBTL3, L3MBTL4, LAGE3, LARP6, LARP7, LARS1, LARS2, LAS1L, LBH, LBX1, LBX2, LCMT2, LCOR, LCORL, LDB1, LDHB, LDHC, LEF1,
LEO1, LGALS3, LHX1, LHX2, LHX3, LHX4, LHX5, LHX6, LHX8, LIAS, LIF, LIG1, LIG3, LIG4, LIMD1, LIN28A, LIN28B, LIN52, LIN54, LIN9, LIPT2, LITAF, LMBRD1, LMCD1, LMO2,
LMO3, LMO4, LMX1A, LMX1B, LOC81691, LONP1, LOXL2, LPIN1, LPIN2, LPXN, LRIF1, LRPPRC, LRRFIP1, LRWD1, LSM1, LSM10, LSM11, LSM2, LSM3, LSM4, LSM5, LSM6, LSM7, LSM8, LTF,
LUC7L3, LYL1, LZTS1, M1AP, MACC1, MACROD1, MACROD2, MAD2L2, MAEL, MAF, MAF1, MAFA, MAFB, MAFF, MAFG, MAFK, MAGEA1, MAGI3, MAGOH, MAGOHB, MAK, MAML1, MAML2, MAML3, MAMLD1,
MAMSTR, MAP2K6, MAP3K7, MAP3K9, MAPDA, MAPK1, MAPK11, MAPK12, MAPK13, MAPK14, MAPK3, MARF1, MARS1, MARS2, MAT1A, MAT2A, MAT2B, MAX, MAZ, MBD1, MBD2, MBD3, MBD3L1, MBD3L3, MBD3L4,
MBD4, MBNL1, MBNL2, MBNL3, MBTD1, MC1R, MCCC1, MCCC2, MCEE, MCIDAS, MCM10, MCM2, MCM3, MCM3AP, MCM4, MCM5, MCM6, MCM7, MCM8, MCM9, MCMBP, MCMDC2, MCRS1, MCTS1, MDC1,
MDFIC, MDH1, MDH2, ME1, MEAF6, MECOM, MECP2, MED1, MED10, MED11, MED12, MED12L, MED13, MED13L, MED14, MED15, MED16, MED17, MED18, MED19, MED20, MED21, MED22, MED23, MED24,
MED25, MED26, MED27, MED28, MED29, MED30, MED31, MED4, MED6, MED7, MED8, MED9, MEF2A, MEF2C, MEF2D, MEI4, MEIOB, MEIS1, MEIS2, MEN1, MEOX1, MEOX2, MEPCE, MESP1, MESP2,
METTL1, METTL14, METTL15, METTL16, METTL25B, METTL2A, METTL2B, METTL3, METTL4, MGA, MGAT1, MGME1, MGMT, MIDEAS, MIER1, MIER2, MIER3, MITF, MIXL1, MKX, MLF1, MLH1, MLH3, MLLT1, MLLT10,
MLLT3, MLX, MLXIP, MLXIPL, MLYCD, MMAA, MMAB, MMACHC, MMADHC, MME, MMS19, MMS22L, MMUT, MNAT1, MND1, MNDA, MNT, MNX1, MOCOS, MOCS1, MOCS2, MOCS3, MORF4L1, MORF4L2, MOV10,
MOV10L1, MPG, MPHOSPH10, MPHOSPH6, MPHOSPH8, MPI, MPP1, MPP2, MPP3, MRE11, MRGBP, MRI1, MRM1, MRM2, MRM3, MRPL12, MRPL44, MRTFA, MRTFB, MSC, MSGN1, MSH2, MSH3, MSH4, MSH5,
MSH6, MSL3, MSX1, MSX2, MT-ATP6, MT-ATP8, MT-CO1, MTA1, MTA2, MTAP, MTERF1, MTERF2, MTERF3, MTERF4, MTF1, MTFMT, MTHFD1, MTHFD1L, MTHFD2, MTHFD2L, MTHFR, MTO1, MTOR, MTPAP, MTR,
MTREX, MTRR, MUM1, MUS81, MUTYH, MXD1, MXD3, MXD4, MXI1, MYB, MYBBP1A, MYBL1, MYBL2, MYC, MYCBP, MYCBP2, MYEF2, MYF5, MYF6, MYNN, MYO18A, MYOCD, MYOD1, MYOG, MYPOP,
MYRF, MYSM1, MYT1, MYT1L, MZF1, N4BP2, NAA15, NAB1, NAB2, NABP1, NABP2, NACA, NACC1, NACC2, NADK, NADK2, NADSYN1, NAF1, NAMPT, NANOG, NANOS2, NAP1L1, NAPRT, NARS1, NARS2,
NASP, NAT14, NAXD, NAXE, NBAS, NBN, NCAPD2, NCAPD3, NCAPG, NCAPG2, NCAPH, NCAPH2, NCBP1, NCBP2, NCOA1, NCOA2, NCOA3, NCOA4, NCOA5, NCOA6, NCOA7, NCOR1, NCOR2, NDN, NDUFA10,
NDUFS1, NEDD4L, NEIL1, NEIL2, NEIL3, NELFA, NELFB, NELFCD, NELFE, NEUROD1, NEUROD2, NEUROD4, NEUROD6, NEUROG1, NEUROG2, NEUROG3, NEXMIF, NFAT5, NFATC1, NFATC2, NFATC3, NFATC4, NFE2, NFE2L1, NFE2L2,
NFE2L3, NFE4, NFIA, NFIB, NFIC, NFIL3, NFIX, NFKB1, NFKB2, NFKBIB, NFKBIZ, NFRKB, NFS1, NFX1, NFXL1, NFYA, NFYB, NFYC, NGDN, NHEJ1, NHLH1, NHLH2, NHP2, NIF3L1, NIFK,
NIPSNAP2, NKAP, NKRF, NKX2-1, NKX2-2, NKX2-3, NKX2-5, NKX2-6, NKX2-8, NKX3-1, NKX3-2, NKX6-1, NKX6-3, NLK, NME1, NME3, NME4, NME5, NME6, NME7, NME8, NME9, NMI, NMNAT1, NMNAT2,
NMNAT3, NMRK1, NMRK2, NOBOX, NOC2L, NOC4L, NOCT, NOL11, NOL3, NOL6, NOL8, NOL9, NOLC1, NONO, NOP10, NOP14, NOP2, NOP56, NOP58, NOTCH1, NOTCH2, NOTCH3, NOTCH4, NOTO, NOVA1,
NOX1, NOXRED1, NPAS1, NPAS2, NPAS3, NPAS4, NPAT, NPM1, NPM3, NPPA, NPPB, NPPC, NPR1, NPR2, NR0B1, NR0B2, NR1D1, NR1D2, NR1H2, NR1H3, NR1H4, NR1I2, NR1I3, NR2C1, NR2C2,
NR2C2AP, NR2E1, NR2E3, NR2F1, NR2F2, NR2F6, NR3C1, NR3C2, NR4A1, NR4A2, NR4A3, NR5A1, NR5A2, NR6A1, NRBF2, NRBP1, NRF1, NRIP1, NRIP2, NRL, NSA2, NSD1, NSD2, NSD3, NSF,
NSMCE1, NSMCE2, NSMCE3, NSMCE4A, NSRP1, NSUN2, NSUN4, NSUN5, NT5C, NT5C1A, NT5C2, NT5C3A, NT5C3B, NT5E, NT5M, NTHL1, NUDT1, NUDT12, NUDT15, NUDT16, NUDT18, NUDT2, NUDT21, NUDT3, NUDT4,
NUDT5, NUDT7, NUDT9, NUFIP1, NUP107, NUP133, NUP153, NUP155, NUP160, NUP188, NUP205, NUP210, NUP214, NUP35, NUP37, NUP42, NUP43, NUP50, NUP54, NUP58, NUP62, NUP85, NUP88, NUP93, NUP98,
NUPR1, NUSAP1, NYNRIN, OARD1, OAS2, OAS3, OAT, OCLN, OGA, OGDH, OGG1, OLIG1, OLIG2, OLIG3, ONECUT1, ONECUT2, ONECUT3, ORC1, ORC2, ORC3, ORC4, ORC5, ORC6, OSGEP, OSGEPL1,
OSR1, OTP, OTUB1, OVOL1, OVOL2, OVOL3, P4HA1, P4HA2, P4HB, PA2G4, PABPC1, PABPC1L, PABPC3, PABPC4, PABPN1, PADI4, PAF1, PAICS, PAIP1, PALB2, PAN2, PAN3, PANK1, PANK2, PANK3

Gene set: heterocycle metabolic process
The chemical reactions and pathways involving heterocyclic compounds, those with a cyclic molecular structure and at least two different atoms in the ring (or rings). (Gene Ontology, GO_0046483)
Link: http://amigo.geneontology.org/amigo/term/GO:0046483
